Breast_Nuyten06_123genes_hypoxia
Homo sapiens, GeneSigDB

SuppTable3. An Excel file containing the expression data for the hypoxia genes for all patients (validation)

Tissue: Breast
Study organism: Human
Platform: Custom cDNA Array
Source paper: PMID 17069664, SuppTable31

Genes (103):
ADM ALKBH1 ANG ANGPTL4 ANKZF1 ARFGEF3 ARL6IP1 ARRDC3 BHLHE40 BHLHE41 BNIP3L BRCA2 C14orf132 CA9 CALHM6 CAV1 CCL28 CDK18 CEP250 CKB CLEC2B CNTNAP1 CRABP2 CSRP2 CTSF
DDIT4 DEPP1 DPYSL2 DPYSL4 DUSP10 EGLN3 ENPP3 ERO1A FAM13A FAM162A FBXO32 FGF11 GAL3ST1 GNRH1 GPI GPRC5A GYS1 HAUS6 HEMGN HK2 IGFBP3 INSIG2 ITPR1 JAG2 KDM3A
LDHA LDHC LNPK LOX LPIN2 MKNK2 MPP2 MTMR11 NAB2 NARF NDRG1 OLR1 P4HA2 PDK1 PFKFB3 PFKP PGK1 PIK3R4 PLEKHA2 PLIN2 PLOD1 PLOD2 PLXNB3 PMP22 POU5F1
PPFIA4 PPL PRODH RAB20 RORA SEMA4B SERPINE1 SLC16A3 SLC1A6 SLC25A42 SLC2A1 SLC2A3 SLC6A3 SLC6A8 SRGAP2 STC1 STC2 STRBP SULT4A1 THOP1 TMCC1 UBE2O UFL1 VTA1 WIPF1
WSB1 ZEB2 ZNF777
